Organism: Homo sapiens
Source: miEAA, NPInter mature

microRNAs (23):
- hsa-miR-15a-3p
- hsa-miR-3202
- hsa-miR-30c-1-3p
- hsa-miR-485-3p
- hsa-miR-195-3p
- hsa-miR-16-1-3p
- hsa-miR-589-3p
- hsa-miR-3190-5p
- hsa-miR-765
- hsa-miR-223-3p
- hsa-miR-431-3p
- hsa-miR-580-3p
- hsa-miR-1972
- hsa-miR-424-3p
- hsa-miR-455-3p
- hsa-miR-3127-5p
- hsa-miR-4268
- hsa-miR-30c-2-3p
- hsa-miR-497-3p
- hsa-miR-185-3p
- hsa-miR-15b-3p
- hsa-miR-7-2-3p
- hsa-miR-125a-3p

microRNA set: WBSCR17
